Organism: Homo sapiens
Source: Enrichr library PFOCR Pathways 2023
Set type: genes read from a pathway figure of a published paper
Resource: https://pfocr.wikipathways.org/

Genes (9):
BAD, BAX, BCL2, BID, BIK, BMF, BOK, HRK, MCL1

Gene set: PMC8000576 F1
Study: PMC8000576
